mutilating palmoplantar keratoderma with periorificial keratotic plaques
Drosophila melanogaster, Alliance of Genome Resources disease annotations

A keratosis characterized by a bilateral mutilating palmoplantar keratoderma and periorificial keratotic plaques with severe pruritus of lesions.

Identifier: DOID:0112011
Synonyms: mutilating palmoplantar hyperkeratosis with periorificial keratotic plaques; OLMS; Olmsted syndrome; palmoplantar and periorificial keratoderma
Parent terms: is a palmoplantar keratosis
Child terms with annotated genes: X-linked mutilating palmoplantar keratoderma with periorificial keratotic plaques (1); autosomal dominant mutilating palmoplantar keratoderma with periorificial keratotic plaques (1)
Evidence codes: IEA electronic annotation

Associated genes (1):
- CG45049 (uncharacterized protein): implicated via orthology, IEA based on PERP (Hsa)

Further genes annotated to more specific terms (2):
- S2P (site-2 protease)
- nan (nanchung)
